Mad (Mothers against dpp)
Drosophila melanogaster, TFLink, small- and large-scale evidence

Targets (1384):
CG34359-RC, ey, CG12112, CG33523-RD, galectin-RA, Shmt, NSD, ox, CG43293, SH3PX1, tsr, Hmgs, Daxx, pre-mod(mdg4)-AA, fliI, CG33228-RA, RpL37-1, l(2)k09022, bbx, CG10332, timeout, CG16813, CG2017, CG40451-RA, mtTFB1,
Rack1, Pitslre, CG43367, Sirt2, disco-r, Rip11, spag, CG33232-RA, lilli, RhoGEF3, CG42340, tej, stl, mts, CG6465, BcDNA.GH02439, spi, boi, CG31928, eas, CG3662, velo, CG5276, CG34133, E2f1,
Hipk, CG13339-RA, Ulp1, CG13560, pre-mod(mdg4)-N, CG33465, Dad, Mgat2, FER, Corp, stx, CG12236, Ccdc114, Lk6, CG33111, Orc1, CG11714, Naus, sc, Pez, Ziz, bnl, prage, dan, Caf1-180,
CG8314, ND-49, tws, Mvd, Pi3K21B, Aprt, Meics, Sumo, comm, CG7781, Polr2I, Prx2, RpL3, Adf1, CCT2, CG14903, PAN3, CG13917, chn, Pex11, CG33325-RA, tna-RB, CG32626-RD, Kdm5, eEF2,
atl, hb, CG11655, Dlg5, eEF5, CG7536, Arf4, Ccdc56, CG9727, SRPK-RB, sdt, CG1227, Pvf2, CG11788, eIF4A, Jasper, nod, CG32306-RD, Rab8, CG7987, CG14135, Gga, Sin3A, Abp1, Zip102B,
ppk29, Tim17b1, l(1)G0320, CG14965, CG6310, Pdss2, Mvl, galectin, chic, Asx, Gp150-RC, bol, CG12054, mahj, CG13339, Mnn1, shot, EMC5, CG3698, Yeti, CG33228, gce-RA, CG4806, agt, CIAPIN1,
RpL23, RhoU, Tpr2, RecQ4, CG5885, SelR, Usp32, Cals, omd, gce, dup, Atx-1, CG13366-RB, CG7737, tzn, cindr, Tgi, Secp43, RpL17, dre4, esc, Gadd45, ssp2, dock, Mbs-RA,
Cdc42, nuf, Dscam1, Idh-RC, CG17734, CG31522, eIF4G2, sdk, RpS28b, fal, Pits, BOD1, CG31075, csw, CG3104, CG42321-RH, CG18528, imd, CG14929-RA, Hs6st, ATPsynO, c11.1, CG8765, Prp16, Sbds,
Ak6, Tollo, lawc, Cyp1, CG33555-RA, nsl1, oc, Pez-RA, CG31232, RpL41, CG33155, Fsn, Alk, nab, CG45085, Nepl8, Sap47, CG42680, Nmda1, l(3)76BDm, L, CG33170-RA, vas, CG17746, hppy,
gukh, tin, CG8036, r-l, Trc8, CG13365, Kr, CG3358, robo2, bel, Rrp6-RB, salm, bab2, mRpL11, dmt, Cypl, Myo61F, CG9216, CG17735-RB, CG42495, mRpL34, CG30015, Su(dx), CG17681, HtrA2,
Ripalpha, Zw, Vha68-2, Nedd4, dmrt93B, Mocs1, RpS17, RagC-D, trn-RA, svp, px-RC, Trf4-1, Git, CycB, Rsph1, mRpL47, apolpp, jar, Ufc1, ATPsynF, wake, Galphao, ken, mus301, CG15445,
CG14253, Pfdn6, ctrip, Su(z)12, CG7546, CG11608-RA, RpL14, pre-mod(mdg4)-O, SRPK-RA, QIL1, AdipoR, Aats-lys-RC, Nelf-A, MED19, Dp1, CG6023, Vps13, tun, CG31279-RB, smg, Khc-73, CG9988, B-H1, CG33144, yellow-e3,
Ank, mus312, CG8389, trbd, CG34308, RecQ4-RA, px, unc-13, dpn, PAPLA1, Aps, IM18, Ocrl, sgll, ERR, Alhambra, CG13896, mnb, Actn3, CG11658, Egfr, CG11699, SREBP, Eglp4, Gnptab,
Clamp, TfIIA-S, CG33679-RA, jigr1, CG11870-RC, eIF2gamma, RpS15Aa, shps, blot-RC, CaMKII, bi, emc, CG33170, Sec61alpha, CG4238, Awh, Chchd2, AIMP1, CG5214, mIF2, spirit, milt, Diedel, Sqor, HisCl1,
ATP8A, esn, mRpS6, Su(var)3-9, Vsp37A, Srrm1, rgn, ND-B18, UQCR-C1, CG3164, DPCoAC, pan, CG13560-RA, Hnf4, THADA, ca, RecQ5-RB, AGO1, crp, Kpc1, cwo, senju, Eglp1, CG15814, Dmtn,
opa, CG12772-RA, LanA, Dgkepsilon, Mat1, l(3)82Fd-RN, MEP-1, Rtnl1, CG33493, Pgi, betaTub60D, Rtnl1-RD, CG32022, NaCP60E, chas, CG9902, DCTN4-p62, LysRS, CG8187, CG32541-RA, Galphaq, numb, RpS5a, CG31998-RA, Pomp,
RpL13A, CG9008, Glut4EF, Paip2, SRPK-RC, Snx27, CG4596, CG15211, CG11180-RA, cv-2, Nipped-B, CkIIbeta, Men-b, CG6040, Naxe, eIF3h, CG5674, CG11138-RC, Atxn7, Sar1, Gmap, BcDNA.GH03108, CG1607, CG6983, RhoBTB,
Sox14, RpLP0-like, CG33932, NaPi-III, CG31123, simj, toy, Swip-1, BORCS7, CG11608, C15, Cnx99A, AstA-R1, plum, jp, CG13970, N, Reg-2, g, mbc, kek4, Top3beta, lectin-22C, Psc, CG13484,
CG4612, CG2162, CG5087, upd2, CG4678, Rala, CG17681-RA, Sep4-RG, lbe, Indy, LeuRS-m, 4E-T, Sap-r, Septin1, CG9331, Not1, Cyt-b5, bark, gprs, CG4174, CG31041, Fdh, Socs16D, trn, Wdr37,
S, CG11180, MED25, GlcAT-S, Myc, Dg, IntS6, AOX1, KP78a, Nup98-96, l(3)82Fd-RJ, CG7379, Rho1, mid, CG5180, l(3)82Fd-RM, Akt, CG8173, sdt-RB, CG11071-RA, Dtwd2, scramb1, boi-RD, Chrac-14, Hus1-like,
bbg-RC, ND-13B, CG2875, eIF2Bbeta, RpS29, cno, Unc-115a, mib1, mamo-RC, CG12065, Mpcp2, unc-13-RB, CG13531, fog, Snp, CG31522-RD, Hydr1, CG3862, Elp6, Uba5, CG15120, mtSSB, RNASEK, boca, BTBD9,
hang, CG15747, gw, Nxf3, Svil, Tis11, CG11444, dikar, l(3)82Fd-RQ, CG34310, CG1809, Tango5, CtsB, stwl, CG14762-RA, scny, Pgant6, CG2790, tko, CG13949, Zyx, inc, Ubx, EMRE, egl,
ATPsynC, CG30289, anne, Larp4B, CG34033, Pino, Top1, Tsp42Ee, CG8176, aux, CG4991, CG42813-RA, Rubicon, CG33523, sv, CG4927, asf1, BcDNA.GH08789, Rh5, mub, RpL7, Hml, Nup205, Wsck, Ufd1,
CG7565, Ip6k, Hsp83, sky, Taf1, Hers, Dhpr, cg, sei, RpL34b, CG7227, Alh, ftz-f1, Psf3, CG11779-RB, cnn, CG2082, axo, CG2059, Pal1, PTP-ER, pigs, Sec61gamma, KP78b, GLaz,
COX5B, pnt, hpo, hry, stg, CG45086, Socs36E, CheA84a, PpV, Set2, ct, bs, TRAM, CG33325, alphaTub84B, Gp150, Sox102F, Srp54k, MFS3, CG1812, Cpr, Vha44, Setx, CG16700, gol,
Polr2F, CG3815, subdued, Rpt4-RA, Cyfip, AGBE, scyl, CG33977-RA, Oatp30B, lin, Smg5, Fib, COX6B, Dis3-RA, Eip75B, Uros1, Cip4, Mfe2, CG14795, myo, Kdm3, EDTP, CG3009, Adar, mus201,
rho, jvl, skd, Septin4, Eaf, apt, Sxl, vg, alt, dmpd, CG16903, ro, CG41099, Meltrin, cg-RF, Pde9, CG18081, Nulp1, Doa, RabGGTa, Vha55, CG10479, Cerk, CG15480, CG5292,
Zip99C, CG32782-RC, Top2, dco, glec, Nrt, Lim1, pkaap, mrva, Diap1, SppL, Ucp4B, klar, Nup44A, stau, dod, CG16718-RB, CG3626, tna, CysRS, CG11049-RE, Imp, Tsc1, fl(2)d, Tpc1,
nclb, CG7692, Dpit47, Uba1, CG42568, MTF-1, CG2211, fs(1)h, CG18766, caps, Atox1, CG14762, CG46244, Dhc64C, Nost, Dhdds, CG5068, Cpsf160, cnc, Socs16D-RA, Sirup, slmo, CG17337-RA, car, cib,
CG2924, Atpalpha, tara, yem, CG2993, CycB3, betaCOP, CG18659, Tak1, tgo, CT19744, Dll, Ptr, beta-PheRS, tlk-RC, pico, cyp33, Tob, regucalcin-RD, Hmgcr, eIF2Bgamma, Oatp30B-RC, CG13501, xmas, ncd,
CG17370-RC, GLaz-RA, CG1998, p38b, rut, Dis3, Su(H), Cadps, Hr39, Caf1-180-RB, Hsc70-4, knrl, Zif, chif, Lar, IP3K2, CG31998, Alh-RI, tai-RA, CSN6, MFS16, CG5823, lectin-28C, CG34203, Hakai,
Pex1, vsg, Tpst, NTPase, pxb, TfIIS, Dpm3, CG9168, eIF2Bepsilon, fs(1)N, Prosalpha5, Fkbp39, TP53INP, CG1416, CG5569, RpS14a, CG7149, Ekar, ras, kmr, Tm1, e(y)3, DAAM, CG32473, CG33679,
Jupiter, CG1492, Arl4, Nuak, Spn88Eb, CG8520, CG8441, CG11076, TTLL12, Pldn, CG5112, frtz, mRpS16, CG33217, CG5056, ATPsynbeta, Mbs, CG12986, CG4293, Spn27A, org-1, CG11779-RA, Gbs-70E, Cln7, Tsp42Ed,
CG8788, Abcd3, bcd, Sc2-RA, Cpes, ac, PhKgamma-RA, Sc2, CG1532, roh, pdgy, gro, Or9a, CG2225, Pdrg1, CG32409, Amph, twit, Fas1, SsRbeta, Lac, gdl, Sfmbt, CG17838-RF, shn-RC,
U3-55K, CG3548, Pka-C1, Rad23, RpL23A, cic, stet, lobo, step, CG17689-RA, CtsL4, Hacd2, CG8468, CG10600, comm2, Axn, eIF3d1, puml, Cdk9, Sgt1, Rnf11, Flad1, stc, CG33465-RB, Set,
Rcc1, CG2310, Abl, CG13185, blot, Tsp96F, CG14339, aqz, Appl, Bre1, CG11964, VhaAC45, CG32016-RC, mthl1, RpS4, CG34015, CG44286, CG2246, Ras64B, did, drongo, IPIP, ORF1, CG5439, htk,
CG32301, Ubi-p63E, ftz, CG4733, nkd, Asator, HDAC1, CheB93b, regucalcin, blot-RB, CG15891-RA, RpL22, CG32547, Pgk, InR, CG13220, OXA1L, CG10444, Sik3, SNCF, eIF2B-gamma-RA, CG8132, CG14656-RA, Atg8a, Ndf,
CG1628, Lnk, CG34021, l(3)82Fd-RG, CG43739, CG17090-RA, Nup37, nht, cuff, RpS20, CG3726, RecQ5, Rpp20, zpg, CG43759, fu, CG13894, CG42388-RF, Tapdelta, nemy, tud, mamo, chrb, bbg, mRpL23,
ClpP, CG11872-RA, Dys, Mef2, l(3)82Fd-RB, ck, CG5149, jumu, AspRS, btsz, CG8249, mRpL2, apt-RB, CG6511, CG5273, Nelf-E, Klp98A, woc, Ten-m, CG11050, CG9300, trx, CycC, CG32301-RC, Spt20,
Camta, roq, CG10565, P5cr-2, CG5335, Frl, Fam92, AlstR-RB, Polr2H, T48, e(r), Src64B, CG10098, SRPK, 14-3-3zeta, solo, Dph4, raskol, Pof, dpp, AGBE-RA, CG14414, Brca2, rols, Pglym78,
wcy, CG10026, Rcd-1, PGRP-LF, toc, Golgin97, CG31063, lace, Syp, Vha13, CG5793, mRpL2-RA, bam, eag, hoip, CG32473-RC, CG6006, Tcs5, CG15528, shn, GstD1, PAN2, slmb, RhoGAP19D, CG42307,
lola, LysB, CG31626, RpS10a, eff, H15, Bet5, crq, FoxK, Rab8-RA, CG4360, CG3085, CG17734-RB, fj, brk, hth, dgt1, PhKgamma, CG6833, CG4042, E3, Dr, mfas, ttk, c12.2,
CG33138-RA, l(1)sc, Tsp86D, gudu, Nup58, trol, RpS27, nrv2, Rlip, CG4970, HisRS, mRpL53, CG3764, flw, kay, Reck, CG31619-RB, Gale, mfas-RK, CG10433, Bro, spri, GstT3, Galphai, Cks30A,
CG5455, CG10011, egr, CG14629, ast, CG31809, RpS21, CG31516, ec, CG18549, CG46311, kuz, CG11198-RA, nej, nrm, mfas-RO, baz, miple2, CG32369, CG8861, CG2991, PlexB, Best1, koko, Plp,
Unr, Polr1E, Rop, CG30387-RG, Ogdh, Spt-I, CG12849, CG3847, nolo, Claspin, lin-28, ctp, Ugt316A1, CG33779-RA, RpS28a, Tim17b, Atg18a, Rtf1, Not1-RE, CG42245, Rpt4, Idh3b, CG3808, dlp, shv,
toc-RF, Cip4-RB, AnxB11, RpS11, RpS30, CG3918, eyg, vn, CG34126, CG9171, CG8026, mys, Sfxn2, MESR6, SNRPG, NUCB1, Sur-8, CG17544, CG6470, Dyrk3, CG12851, trbl, Rbp2-RB, CG17838-RE, CG8671,
CG17271, Hmbs, CG42353, CHMP2B, Galk, CG1648, Mau2, CG34126-RB, wuho, Ppcs, mEFTs, rdx, CG6428, MYPT-75D, eEF1alpha1, CG34346-RD, CG10602, c12.1, CG42245-RA, D19B, flfl, CG13300, CG42542, l(3)73Ah, Ance,
Gug, PolrMT, BORCS6, D12, zen, Nsf2, CG34033-RA, Dic1, drongo-RE, mGluR, tai, eyg-RA, Mgat3, Ama, CG18659-RA, bun, Moe, kni, smp-30, fz2, Ugalt, Ephrin, CG42806-RB, mfas-RJ, CG33493-RA,
Akr1B, Unc-76, zfh1, nuf-RB, sktl, RpL24-like, Tmhs, CG10171, CG18065-RA, sick, Gbeta76C, CheB93b-RA, p47, Tailor, MCU, CG15120-RA, Mrp4, CG3386, CG42747, CG31637, Tlk, osi, tweek, CG42354, CG9175,
ush, Fmr1, Drp1, mam, CG3061, snRNP-U1-C, rdgA, Jra, RhoL, Mob2, ATPsynB, Tpi, GatB, sba, prd1, Fuca, Orc4, HmgZ, Ifrd1, fd102C, CG13970-RA, drongo-RC, Grip84, CG6788, Dp,
mdcds_23070, Elp2, CG31041-RA, alph, Mtap, sesB, CG4598, CG14235-RA, Alg3, ACC, nxf4, Rs1, Snx3, mfas-RG, alc, alph-RE, CG33047, CG11362, Dhc36C, Rpn9, RpS14b, CG30414-RA, bap, Rrp6, Pgant4,
CG11779, DnaJ-60, Rac2, Drat, CG31626-RB, jog-RB, stil, Idh, woc-RB, Ada3, ND-B8, CG8320, spg, Hecw, CG13800-RA, CG11247, unc, mRpL13, lute, tty, CG2865, eIF4H1, clu, CG12237, Polr2A,
CG3641, COX7AL2, Hexo2, sp3, disco, abd-A, l(2)not2, Ir68a, Vha36-1, spdi, CG32717-RA, Spt7, CG31141, IFT52, Arms, Ide, CG11882, CrebB, Rexo5, CG32473-RA, Gen, CG4949, wgn, CG1677, CG15892,
cyst, pnr, Gnpat, Anp32a, Chchd3, eIF2Bdelta, SCaMC, CG3520, CG14710, CG34021-RA, Neb-cGP, Myo81F, RpS15, CG17249, polo, unc-5, Fkbp59, Spec2, sicily, Crk, NAT1, RpL30, mbc-RA, mud, tefu,
CG8814, AMPdeam, Grip91, Wdr62, Nup35, CG42788, CG31279, Gyc76C, hiw, Spn55B, CG32473-RB, Cndp2, Ltn1, unc-13-RC, CG9752, CG5757, bonsai, SoxN, Bx, mtd, mmy, CG8834, TER94, CG9030, mldr,
CG8892, LanB2, Apc, rdgBbeta, Rrp5, Toll-7, Tsp26A, B4, Hsp70Ba
